Disease: Charcot-Marie-Tooth disease type 3
Species: Homo sapiens
Database: GenCC gene-disease validity submissions
Identifier: MONDO:0007790

Genes (4):
- PRX (periaxin): moderate (autosomal recessive, Ambry Genetics); supportive (autosomal dominant, Orphanet) PMID:11133365
- PMP22 (peripheral myelin protein 22): supportive (autosomal dominant, Orphanet) PMID:12090401 PMID:18698610; strong (autosomal dominant, PanelApp Australia) PMID:32356557
- EGR2 (early growth response 2): moderate (semidominant, Ambry Genetics); supportive (autosomal dominant, Orphanet) PMID:11523566
- MPZ (myelin protein zero): supportive (autosomal dominant, Orphanet) PMID:8816708 PMID:12242557
